IgE binding
Rattus norvegicus, Gene Ontology annotations

Binding to an immunoglobulin of the IgE isotype.

Identifier: GO:0019863
Parent terms: is a immunoglobulin binding
Aspect: molecular function
Evidence codes: IBA biological aspect of ancestor; IDA direct assay; ISO sequence orthology; TAS traceable author statement

Genes annotated directly (5):
- Fcer1g (Fc epsilon receptor Ig): contributes to, ISO | enables, ISO
- Fcer2 (Fc epsilon receptor II): enables, ISO
- Ms4a2 (membrane spanning 4-domains A2): contributes to, ISO
- Fcer1a (Fc epsilon receptor Ia): enables, TAS PMID:2522441; IBA; ISO
- Lgals3 (galectin 3): enables, IDA PMID:2249984; IBA; ISO
